Organism: Mus musculus
Source: TransmiR v3, ChIP-seq

Level 1: binding at a predicted promoter (2):
- mmu-mir-101c
- mmu-mir-6236

Transcription factor: Sirt7 (sirtuin 7)
